# hindlimb morphogenesis

Organism: Sus scrofa
Source: Gene Ontology annotations
Aspect: biological process
Evidence codes: IEA electronic annotation

The process in which the anatomical structures of the hindlimb are generated and organized.

Genes annotated directly (1):
- TFAP2B (transcription factor AP-2 beta): involved in, IEA

Further genes annotated to more specific terms (4):
TBX4, OSR1, TWIST1, WNT7A

Identifier: GO:0035137
Parent terms: is a limb morphogenesis
Child terms with annotated genes: embryonic hindlimb morphogenesis (4)
